Organism: Schizosaccharomyces pombe
Source: PomBase single-locus phenotype annotations

Genes whose perturbation gives this phenotype (1):
- SPOM_SPAC24B11.05: ifn1-D174A (amino_acid_mutation, Not assayed or wild type, Enzyme assay data) PMID:41744897; ifn1-Y54A (amino_acid_mutation, Not assayed or wild type, Enzyme assay data) PMID:41744897; ifn1-R50A (amino_acid_mutation, Not assayed or wild type, Enzyme assay data) PMID:41744897; 1 more

Phenotype: decreased GMP 5'-nucleotidase activity
A molecular function phenotype in which the observed rate of GMP 5'-nucleotidase activity is decreased.
Identifier: FYPO:0008357
Parent terms: is a abnormal 5'-nucleotidase activity
